# postsynaptic cytoskeleton

Organism: Homo sapiens
Source: SynGO expert annotations, shown on human orthologs

Genes annotated directly (1):
- MARCKS (myristoylated alanine rich protein kinase C substrate): (Intact tissue, Antibody, Electron Microscopy) PMID 2332803

Further genes annotated to more specific terms (27):
- ABI2 (abl interactor 2)
- ACTB (actin beta)
- ACTG1 (actin gamma 1)
- ACTN1 (actinin alpha 1)
- ACTN2 (actinin alpha 2)
- ACTN4 (actinin alpha 4)
- CTTN (cortactin)
- CTTNBP2 (cortactin binding protein 2)
- DBN1 (drebrin 1)
- FAM107A (family with sequence similarity 107 member A)
- FILIP1 (filamin A interacting protein 1)
- INA (internexin neuronal intermediate filament protein alpha)
- ITPKA (inositol-trisphosphate 3-kinase A)
- ITSN1 (intersectin 1)
- KPTN (kaptin, actin binding protein)
- MYH10 (myosin heavy chain 10)
- MYO5A (myosin VA)
- MYO5B (myosin VB)
- MYO6 (myosin VI)
- MYO9B (myosin IXB)
- NEFH (neurofilament heavy chain)
- NEFL (neurofilament light chain)
- NEFM (neurofilament medium chain)
- PPP1R9A (protein phosphatase 1 regulatory subunit 9A)
- SEPTIN7 (septin 7)
- SPTBN2 (spectrin beta, non-erythrocytic 2)
- SYNE1 (spectrin repeat containing nuclear envelope protein 1)

Identifier: GO:0099571
Parent terms: under postsynapse
Child terms with annotated genes: postsynaptic intermediate filament cytoskeleton (4); postsynaptic actin cytoskeleton (21); postsynaptic septin cytoskeleton (1); postsynaptic spectrin-associated cytoskeleton (1)
